# Elevated expression in Extravillous trophoblasts (cell type) (part 2 of 2)

Organism: Homo sapiens
Source: Human Protein Atlas

Genes, continued:
- MFAP5: (cell type enhanced, 1767.1 nCPM)
- MFSD12: (cell type enhanced, 214.9 nCPM)
- MGAT1: (cell type enhanced, 407.8 nCPM)
- MGST3: (cell type enhanced, 1727.0 nCPM)
- MIF: (cell type enhanced, 637.0 nCPM)
- MIIP: (cell type enhanced, 139.0 nCPM)
- MIS18A (MIS18 kinetochore protein A): (cell type enhanced, 61.1 nCPM)
- MKI67: (cell type enhanced, 100.0 nCPM)
- MMP12: (cell type enriched, 562.4 nCPM)
- MMP14: (cell type enhanced, 375.3 nCPM)
- MMP15: (cell type enhanced, 87.0 nCPM)
- MMP19: (cell type enhanced, 84.0 nCPM)
- MMP2: (cell type enhanced, 823.8 nCPM)
- MMP3: (cell type enhanced, 21.4 nCPM)
- MORF4L1 (mortality factor 4 like 1): (cell type enhanced, 1110.3 nCPM)
- MORF4L2: (cell type enhanced, 1860.3 nCPM)
- MPV17L2: (cell type enhanced, 34.7 nCPM)
- MRGPRX1: (group enriched, 1.9 nCPM)
- MRPL11: (cell type enhanced, 217.2 nCPM)
- MRPL13: (cell type enhanced, 208.4 nCPM)
- MRPL15: (cell type enhanced, 178.6 nCPM)
- MRPL17: (cell type enhanced, 173.9 nCPM)
- MRPL23: (cell type enhanced, 170.6 nCPM)
- MRPL37: (cell type enhanced, 167.4 nCPM)
- MRPL9: (cell type enhanced, 143.9 nCPM)
- MRPS28: (cell type enhanced, 69.3 nCPM)
- MSRB1: (cell type enhanced, 156.9 nCPM)
- MT1B: (cell type enhanced, 5.5 nCPM)
- MT1F: (cell type enhanced, 572.3 nCPM)
- MT1H: (cell type enhanced, 827.2 nCPM)
- MTFP1 (mitochondrial fission process 1): (cell type enhanced, 35.7 nCPM)
- MTHFD1L: (cell type enhanced, 405.1 nCPM)
- MTSS2: (cell type enhanced, 145.8 nCPM)
- MX1 (MX dynamin like GTPase 1): (cell type enhanced, 132.5 nCPM)
- MXRA8 (matrix remodeling associated 8): (cell type enhanced, 380.4 nCPM)
- MYADM: (cell type enhanced, 363.7 nCPM)
- MYBL2: (cell type enhanced, 38.4 nCPM)
- MYCN: (cell type enriched, 124.0 nCPM)
- MYDGF: (cell type enhanced, 1065.7 nCPM)
- MYL12A (myosin light chain 12A): (cell type enhanced, 1632.1 nCPM)
- MYMX: (cell type enhanced, 2.3 nCPM)
- MZT1: (cell type enhanced, 121.4 nCPM)
- N4BP3: (group enriched, 202.8 nCPM)
- NAA11: (cell type enhanced, 29.2 nCPM)
- NAGA: (cell type enhanced, 90.5 nCPM)
- NAV1: (cell type enhanced, 305.6 nCPM)
- NBDY: (cell type enhanced, 400.3 nCPM)
- NCAPG: (cell type enhanced, 37.1 nCPM)
- NCAPH2: (cell type enhanced, 67.2 nCPM)
- NCSTN (nicastrin): (cell type enhanced, 140.6 nCPM)
- NDC80: (cell type enhanced, 31.1 nCPM)
- NDUFA6: (cell type enhanced, 358.4 nCPM)
- NECTIN4: (cell type enhanced, 115.1 nCPM)
- NEK6: (cell type enhanced, 173.3 nCPM)
- NHP2: (cell type enhanced, 402.8 nCPM)
- NKAP: (cell type enhanced, 188.6 nCPM)
- NLE1 (notchless homolog 1): (cell type enhanced, 22.4 nCPM)
- NLRP2: (cell type enhanced, 35.5 nCPM)
- NLRP9: (group enriched, 90.5 nCPM)
- NMRAL1: (cell type enhanced, 58.7 nCPM)
- NOG: (group enriched, 25.9 nCPM)
- NOS2: (cell type enhanced, 47.6 nCPM)
- NOTCH2NLR: (cell type enhanced, 2.5 nCPM)
- NOTUM: (cell type enriched, 1955.2 nCPM)
- NPM3: (cell type enhanced, 90.1 nCPM)
- NRBP1: (cell type enhanced, 331.5 nCPM)
- NRN1: (cell type enhanced, 100.5 nCPM)
- NSUN5 (NOP2/Sun RNA methyltransferase 5): (cell type enhanced, 60.2 nCPM)
- NUDT15: (cell type enhanced, 98.7 nCPM)
- NUP37: (cell type enhanced, 117.6 nCPM)
- NUSAP1: (cell type enhanced, 9.2 nCPM)
- NUTF2: (cell type enhanced, 411.3 nCPM)
- OAS3: (cell type enhanced, 35.9 nCPM)
- ODAPH: (cell type enhanced, 13.7 nCPM)
- OPN3: (cell type enhanced, 377.6 nCPM)
- OPRK1: (cell type enhanced, 13.5 nCPM)
- OR52E5 (olfactory receptor family 52 subfamily E member 5): (cell type enhanced, 4.5 nCPM)
- OR56A3: (cell type enhanced, 1.8 nCPM)
- OR8A1: (cell type enhanced, 1.9 nCPM)
- ORC1: (cell type enhanced, 13.1 nCPM)
- ORC6: (cell type enhanced, 40.9 nCPM)
- OSR2: (cell type enhanced, 228.2 nCPM)
- OSTC: (cell type enhanced, 833.9 nCPM)
- OSTF1: (cell type enhanced, 375.0 nCPM)
- OXGR1: (cell type enhanced, 71.2 nCPM)
- P3H1: (cell type enhanced, 91.8 nCPM)
- P4HB: (cell type enhanced, 1918.6 nCPM)
- PACSIN3: (cell type enhanced, 70.1 nCPM)
- PAICS: (cell type enhanced, 183.5 nCPM)
- PAPPA2: (cell type enhanced, 267.3 nCPM)
- PAXX: (cell type enhanced, 245.6 nCPM)
- PCTP: (cell type enhanced, 93.5 nCPM)
- PDCD1LG2: (cell type enhanced, 54.8 nCPM)
- PDIA3: (cell type enhanced, 1162.4 nCPM)
- PDIA4: (cell type enhanced, 537.5 nCPM)
- PDIA5: (cell type enhanced, 250.1 nCPM)
- PDIA6: (cell type enhanced, 1634.6 nCPM)
- PFKFB4: (cell type enhanced, 104.9 nCPM)
- PFKL: (cell type enhanced, 229.2 nCPM)
- PFN1: (cell type enhanced, 6865.5 nCPM)
- PGF: (group enriched, 2360.8 nCPM)
- PGK1: (cell type enhanced, 975.1 nCPM)
- PGM1 (phosphoglucomutase 1): (cell type enhanced, 300.5 nCPM)
- PHF5A: (cell type enhanced, 131.1 nCPM)
- PHLDA2: (cell type enhanced, 1636.2 nCPM)
- PHPT1: (cell type enhanced, 626.3 nCPM)
- PIM3: (cell type enhanced, 461.2 nCPM)
- PKIB: (cell type enhanced, 555.1 nCPM)
- PKM: (cell type enhanced, 1864.4 nCPM)
- PKMYT1: (cell type enhanced, 62.6 nCPM)
- PKP2: (cell type enhanced, 408.4 nCPM)
- PKP3: (cell type enhanced, 239.4 nCPM)
- PLA2G10: (cell type enhanced, 68.0 nCPM)
- PLAAT3 (phospholipase A and acyltransferase 3): (cell type enhanced, 466.1 nCPM)
- PLAC8: (cell type enhanced, 968.2 nCPM)
- PLBD1: (cell type enhanced, 262.0 nCPM)
- PLEKHG6: (cell type enhanced, 122.4 nCPM)
- PLIN2: (cell type enhanced, 1144.3 nCPM)
- PLK1: (cell type enhanced, 58.9 nCPM)
- PLK2: (cell type enhanced, 389.9 nCPM)
- PLOD1: (cell type enhanced, 364.7 nCPM)
- PLOD3: (cell type enhanced, 115.0 nCPM)
- PLPP7: (cell type enhanced, 67.3 nCPM)
- PNCK: (cell type enhanced, 94.4 nCPM)
- POC1A: (cell type enhanced, 39.2 nCPM)
- POGLUT2: (cell type enhanced, 32.3 nCPM)
- POLR2E: (cell type enhanced, 297.4 nCPM)
- POLR2F: (cell type enhanced, 377.4 nCPM)
- POMP: (cell type enhanced, 1242.2 nCPM)
- PON2: (cell type enhanced, 467.6 nCPM)
- POP7: (cell type enhanced, 205.1 nCPM)
- PPARG: (cell type enhanced, 539.7 nCPM)
- PPIB: (cell type enhanced, 2057.3 nCPM)
- PPIH: (cell type enhanced, 138.9 nCPM)
- PPIL1: (cell type enhanced, 74.5 nCPM)
- PPM1N: (cell type enhanced, 190.1 nCPM)
- PPP1CA: (cell type enhanced, 647.2 nCPM)
- PPP1R14B: (cell type enhanced, 624.5 nCPM)
- PPP2R1A: (cell type enhanced, 342.1 nCPM)
- PPP4C: (cell type enhanced, 417.3 nCPM)
- PRC1: (cell type enhanced, 37.2 nCPM)
- PRDX1: (cell type enhanced, 2279.4 nCPM)
- PRDX4: (cell type enhanced, 707.8 nCPM)
- PRDX6: (cell type enhanced, 1283.7 nCPM)
- PREB: (cell type enhanced, 72.5 nCPM)
- PRELID1: (cell type enhanced, 587.5 nCPM)
- PRG2: (cell type enriched, 126.0 nCPM)
- PRKCSH (PRKCSH beta subunit of glucosidase II): (cell type enhanced, 261.8 nCPM)
- PROCR (protein C receptor): (cell type enhanced, 183.2 nCPM)
- PRR11: (cell type enhanced, 12.2 nCPM)
- PRSS16: (cell type enhanced, 30.7 nCPM)
- PRSS8: (cell type enhanced, 1023.7 nCPM)
- PSAP: (cell type enhanced, 1296.3 nCPM)
- PSMA4: (cell type enhanced, 536.3 nCPM)
- PSMB1: (cell type enhanced, 982.7 nCPM)
- PSMB2: (cell type enhanced, 396.7 nCPM)
- PSMB3: (cell type enhanced, 486.7 nCPM)
- PSMB5: (cell type enhanced, 521.2 nCPM)
- PSMC3: (cell type enhanced, 311.2 nCPM)
- PSRC1 (proline and serine rich coiled-coil 1): (cell type enhanced, 31.2 nCPM)
- PTGES: (cell type enhanced, 406.2 nCPM)
- PTH1R: (cell type enhanced, 123.9 nCPM)
- PTN (pleiotrophin): (cell type enhanced, 831.0 nCPM)
- PTPRF: (cell type enhanced, 714.2 nCPM)
- PTTG1: (cell type enhanced, 201.3 nCPM)
- PWWP2B: (cell type enhanced, 61.2 nCPM)
- PXDC1: (cell type enhanced, 194.3 nCPM)
- PXN: (cell type enhanced, 317.6 nCPM)
- PYCR1: (cell type enhanced, 110.6 nCPM)
- PYGL: (cell type enhanced, 218.8 nCPM)
- QPRT: (cell type enhanced, 413.2 nCPM)
- QSOX1: (cell type enhanced, 2747.3 nCPM)
- RAB20 (RAB20, member RAS oncogene family): (cell type enhanced, 143.9 nCPM)
- RAB34 (RAB34, member RAS oncogene family): (cell type enhanced, 121.2 nCPM)
- RABAC1: (cell type enhanced, 661.1 nCPM)
- RAC3: (cell type enhanced, 215.9 nCPM)
- RACGAP1: (cell type enhanced, 63.2 nCPM)
- RACK1: (cell type enhanced, 5478.5 nCPM)
- RAD51: (cell type enhanced, 89.0 nCPM)
- RAD51AP1: (cell type enhanced, 41.3 nCPM)
- RAD51C: (cell type enhanced, 128.9 nCPM)
- RALB: (cell type enhanced, 213.8 nCPM)
- RALBP1: (cell type enhanced, 783.6 nCPM)
- RAN: (cell type enhanced, 1365.9 nCPM)
- RANBP1: (cell type enhanced, 813.8 nCPM)
- RASGRF2: (cell type enhanced, 372.3 nCPM)
- RBM3: (cell type enhanced, 873.2 nCPM)
- RBM8A (RNA binding motif protein 8A): (cell type enhanced, 222.3 nCPM)
- RBX1: (cell type enhanced, 811.1 nCPM)
- RCE1: (cell type enhanced, 81.3 nCPM)
- RCN2: (cell type enhanced, 376.8 nCPM)
- RCOR2: (cell type enhanced, 7.2 nCPM)
- RFC4 (replication factor C subunit 4): (cell type enhanced, 64.6 nCPM)
- RFC5 (replication factor C subunit 5): (cell type enhanced, 39.1 nCPM)
- RFK: (cell type enhanced, 489.6 nCPM)
- RFPL4A: (cell type enhanced, 2.1 nCPM)
- RFPL4B: (cell type enriched, 23.0 nCPM)
- RGPD1: (cell type enhanced, 52.4 nCPM)
- RGPD2: (cell type enhanced, 32.3 nCPM)
- RGS16: (cell type enhanced, 276.3 nCPM)
- RHOC: (cell type enhanced, 655.0 nCPM)
- RIMKLA: (cell type enhanced, 34.2 nCPM)
- RIPPLY3: (cell type enhanced, 3.3 nCPM)
- RNASEH2A: (cell type enhanced, 11.6 nCPM)
- RNF113A: (cell type enhanced, 50.5 nCPM)
- RNF126: (cell type enhanced, 174.0 nCPM)
- RNF167: (cell type enhanced, 182.3 nCPM)
- RNF181: (cell type enhanced, 341.8 nCPM)
- RNF26: (cell type enhanced, 78.7 nCPM)
- RPA3: (cell type enhanced, 307.9 nCPM)
- RPL10A: (cell type enhanced, 6872.0 nCPM)
- RPL11: (cell type enhanced, 9937.6 nCPM)
- RPL13A (ribosomal protein L13a): (cell type enhanced, 12038.8 nCPM)
- RPL14: (cell type enhanced, 5255.8 nCPM)
- RPL15: (cell type enhanced, 7079.3 nCPM)
- RPL18: (cell type enhanced, 6683.3 nCPM)
- RPL18A: (cell type enhanced, 9623.0 nCPM)
- RPL23A: (cell type enhanced, 7437.5 nCPM)
- RPL27: (cell type enhanced, 4444.0 nCPM)
- RPL27A: (cell type enhanced, 8618.1 nCPM)
- RPL31: (cell type enhanced, 5671.1 nCPM)
- RPL4: (cell type enhanced, 4187.2 nCPM)
- RPL6: (cell type enhanced, 5036.4 nCPM)
- RPL7 (ribosomal protein L7): (cell type enhanced, 5955.2 nCPM)
- RPL8: (cell type enhanced, 8302.6 nCPM)
- RPL9 (ribosomal protein L9): (cell type enhanced, 6510.6 nCPM)
- RPLP0: (cell type enhanced, 7011.7 nCPM)
- RPLP2: (cell type enhanced, 10105.5 nCPM)
- RPN2: (cell type enhanced, 858.8 nCPM)
- RPS13: (cell type enhanced, 6522.5 nCPM)
- RPS15A: (cell type enhanced, 7690.1 nCPM)
- RPS16 (ribosomal protein S16): (cell type enhanced, 7252.0 nCPM)
- RPS18: (cell type enhanced, 18013.9 nCPM)
- RPS19: (cell type enhanced, 11782.2 nCPM)
- RPS2: (cell type enhanced, 16997.5 nCPM)
- RPS20: (cell type enhanced, 5125.0 nCPM)
- RPS26: (cell type enhanced, 2739.5 nCPM)
- RPS27L: (cell type enhanced, 1858.6 nCPM)
- RPS3: (cell type enhanced, 10717.4 nCPM)
- RPS3A: (cell type enhanced, 7545.1 nCPM)
- RPS6 (ribosomal protein S6): (cell type enhanced, 11768.7 nCPM)
- RPS7: (cell type enhanced, 6732.1 nCPM)
- RPSA: (cell type enhanced, 4805.1 nCPM)
- RRM2: (cell type enhanced, 335.6 nCPM)
- RRP7A: (cell type enhanced, 148.1 nCPM)
- RRP9: (cell type enhanced, 48.4 nCPM)
- RTN2 (reticulon 2): (cell type enhanced, 217.6 nCPM)
- RTN4R (reticulon 4 receptor): (cell type enhanced, 13.0 nCPM)
- RTN4RL2: (cell type enhanced, 11.6 nCPM)
- RUMY3: (cell type enhanced, 5.8 nCPM)
- RUMY4: (cell type enhanced, 7.2 nCPM)
- RUSC1: (cell type enhanced, 97.1 nCPM)
- S100A11: (cell type enhanced, 8453.0 nCPM)
- S100A5: (cell type enhanced, 12.1 nCPM)
- SASH1: (cell type enhanced, 715.2 nCPM)
- SCO1: (cell type enhanced, 157.9 nCPM)
- SCUBE1 (signal peptide, CUB domain and EGF like domain containing 1): (cell type enhanced, 54.1 nCPM)
- SDCBP: (cell type enhanced, 1136.8 nCPM)
- SDF2L1: (cell type enhanced, 454.8 nCPM)
- SDF4: (cell type enhanced, 382.4 nCPM)
- SDK2: (cell type enhanced, 149.2 nCPM)
- SEC11A: (cell type enhanced, 864.8 nCPM)
- SEC13: (cell type enhanced, 247.5 nCPM)
- SEC61G: (cell type enhanced, 1051.0 nCPM)
- SEM1: (cell type enhanced, 904.3 nCPM)
- SEMA4C: (cell type enhanced, 201.3 nCPM)
- SEPTIN11: (cell type enhanced, 462.5 nCPM)
- SEPTIN3: (cell type enhanced, 45.7 nCPM)
- SERF2 (small EDRK-rich factor 2): (cell type enhanced, 4408.3 nCPM)
- SERPINB7: (cell type enhanced, 121.6 nCPM)
- SERPINE2: (cell type enhanced, 941.1 nCPM)
- SERPINH1: (cell type enhanced, 477.3 nCPM)
- SERTAD3: (cell type enhanced, 140.2 nCPM)
- SERTAD4 (SERTA domain containing 4): (cell type enhanced, 8.1 nCPM)
- SFT2D1: (cell type enhanced, 356.7 nCPM)
- SFXN3: (cell type enhanced, 63.7 nCPM)
- SGO1: (cell type enhanced, 57.3 nCPM)
- SH2B2: (cell type enhanced, 105.2 nCPM)
- SH2D3A: (cell type enhanced, 85.6 nCPM)
- SH3BP5 (SH3 domain binding protein 5): (cell type enhanced, 618.5 nCPM)
- SHCBP1: (cell type enhanced, 43.3 nCPM)
- SHISA4: (cell type enhanced, 38.1 nCPM)
- SHISA5 (shisa family member 5): (cell type enhanced, 266.3 nCPM)
- SIGMAR1: (cell type enhanced, 111.9 nCPM)
- SKA3: (cell type enhanced, 25.1 nCPM)
- SKP2: (cell type enhanced, 277.9 nCPM)
- SLC10A3 (solute carrier family 10 member 3): (cell type enhanced, 79.8 nCPM)
- SLC16A3: (cell type enhanced, 2420.5 nCPM)
- SLC17A8: (cell type enhanced, 12.4 nCPM)
- SLC1A5: (cell type enhanced, 177.6 nCPM)
- SLC1A6: (cell type enhanced, 17.4 nCPM)
- SLC25A1: (cell type enhanced, 158.2 nCPM)
- SLC25A11: (cell type enhanced, 167.0 nCPM)
- SLC25A15: (cell type enhanced, 154.2 nCPM)
- SLC25A19: (cell type enhanced, 115.9 nCPM)
- SLC26A1: (cell type enhanced, 5.4 nCPM)
- SLC27A6: (cell type enhanced, 63.4 nCPM)
- SLC29A1 (solute carrier family 29 member 1 (Augustine blood group)): (cell type enhanced, 278.6 nCPM)
- SLC29A3: (cell type enhanced, 62.1 nCPM)
- SLC2A1: (cell type enhanced, 730.6 nCPM)
- SLC2A3: (cell type enhanced, 653.6 nCPM)
- SLC35B1: (cell type enhanced, 157.8 nCPM)
- SLC39A1: (cell type enhanced, 57.2 nCPM)
- SLC39A8: (cell type enhanced, 366.0 nCPM)
- SLC44A2 (solute carrier family 44 member 2 (CTL2 blood group)): (cell type enhanced, 356.1 nCPM)
- SLC49A3: (cell type enhanced, 46.4 nCPM)
- SLC50A1: (cell type enhanced, 173.2 nCPM)
- SLC5A6: (cell type enhanced, 121.8 nCPM)
- SLC66A3: (cell type enhanced, 116.6 nCPM)
- SLC6A11: (cell type enhanced, 43.8 nCPM)
- SLC6A2: (cell type enhanced, 19.9 nCPM)
- SLCO4A1: (cell type enhanced, 362.9 nCPM)
- SMUG1: (cell type enhanced, 123.4 nCPM)
- SNAI1: (cell type enhanced, 115.7 nCPM)
- SNAP29: (cell type enhanced, 212.7 nCPM)
- SNRPA1: (cell type enhanced, 165.4 nCPM)
- SNRPB (small nuclear ribonucleoprotein polypeptides B and B1): (cell type enhanced, 752.0 nCPM)
- SNRPD1: (cell type enhanced, 616.8 nCPM)
- SNRPD2: (cell type enhanced, 931.3 nCPM)
- SNRPE: (cell type enhanced, 571.0 nCPM)
- SNRPF: (cell type enhanced, 522.3 nCPM)
- SNRPG: (cell type enhanced, 802.3 nCPM)
- SNX10: (cell type enhanced, 176.3 nCPM)
- SNX2: (cell type enhanced, 430.0 nCPM)
- SOWAHD: (cell type enhanced, 60.8 nCPM)
- SPAG7: (cell type enhanced, 246.8 nCPM)
- SPARC: (cell type enhanced, 545.5 nCPM)
- SPDYC: (cell type enhanced, 8.4 nCPM)
- SPDYE10: (cell type enhanced, 32.7 nCPM)
- SPON2: (cell type enhanced, 565.6 nCPM)
- SRI: (cell type enhanced, 2163.8 nCPM)
- SRM: (cell type enhanced, 207.1 nCPM)
- SRSF2: (cell type enhanced, 680.1 nCPM)
- SRSF9: (cell type enhanced, 485.6 nCPM)
- SSR2: (cell type enhanced, 1020.9 nCPM)
- SSR3: (cell type enhanced, 635.8 nCPM)
- STMN1: (cell type enhanced, 691.8 nCPM)
- STOML2: (cell type enhanced, 276.6 nCPM)
- SUV39H1: (cell type enhanced, 40.0 nCPM)
- SWAP70: (cell type enhanced, 274.8 nCPM)
- SYDE1: (group enriched, 216.3 nCPM)
- SYT8: (cell type enhanced, 41.5 nCPM)
- TAC3: (cell type enhanced, 23.1 nCPM)
- TACR3: (cell type enhanced, 11.6 nCPM)
- TAF5L: (cell type enhanced, 73.1 nCPM)
- TAGLN2: (cell type enhanced, 3047.5 nCPM)
- TARBP2: (cell type enhanced, 57.6 nCPM)
- TBCB: (cell type enhanced, 279.5 nCPM)
- TCEAL9: (cell type enhanced, 468.4 nCPM)
- TCF7L2: (cell type enhanced, 978.6 nCPM)
- TCHH: (cell type enhanced, 10.8 nCPM)
- TEAD2: (cell type enhanced, 34.6 nCPM)
- TEAD3: (cell type enhanced, 126.9 nCPM)
- TECR: (cell type enhanced, 499.1 nCPM)
- TEDC1: (cell type enhanced, 32.4 nCPM)
- TEDC2: (cell type enhanced, 15.3 nCPM)
- TENM3: (cell type enhanced, 598.8 nCPM)
- TET1: (cell type enhanced, 160.3 nCPM)
- TEX30: (cell type enhanced, 157.9 nCPM)
- TFAP2A: (cell type enhanced, 368.5 nCPM)
- TFAP2C: (cell type enhanced, 105.5 nCPM)
- TFPI (tissue factor pathway inhibitor): (cell type enhanced, 3874.2 nCPM)
- TFPI2 (tissue factor pathway inhibitor 2): (cell type enhanced, 340.7 nCPM)
- TGFB1: (cell type enhanced, 828.5 nCPM)
- TGIF1: (cell type enhanced, 341.5 nCPM)
- THOC6: (cell type enhanced, 143.5 nCPM)
- TICRR: (cell type enhanced, 11.4 nCPM)
- TIMM17A: (cell type enhanced, 243.3 nCPM)
- TIMM8A: (cell type enhanced, 46.4 nCPM)
- TINCR: (cell type enhanced, 389.1 nCPM)
- TK1: (cell type enhanced, 248.6 nCPM)
- TLE5: (cell type enhanced, 538.4 nCPM)
- TLX3: (group enriched, 10.7 nCPM)
- TM2D2: (cell type enhanced, 124.1 nCPM)
- TMC1: (cell type enhanced, 94.6 nCPM)
- TMED1: (cell type enhanced, 125.7 nCPM)
- TMED10: (cell type enhanced, 882.0 nCPM)
- TMED2: (cell type enhanced, 917.5 nCPM)
- TMED3: (cell type enhanced, 413.7 nCPM)
- TMED9: (cell type enhanced, 1277.9 nCPM)
- TMEM109: (cell type enhanced, 140.6 nCPM)
- TMEM14A (transmembrane protein 14A): (cell type enhanced, 212.0 nCPM)
- TMEM167A: (cell type enhanced, 429.2 nCPM)
- TMEM185B: (cell type enhanced, 46.9 nCPM)
- TMEM214: (cell type enhanced, 79.7 nCPM)
- TMPRSS13 (transmembrane serine protease 13): (cell type enhanced, 28.2 nCPM)
- TMSB10: (cell type enhanced, 17493.9 nCPM)
- TMX1: (cell type enhanced, 203.4 nCPM)
- TNFSF10: (cell type enhanced, 371.8 nCPM)
- TNIP2: (cell type enhanced, 138.2 nCPM)
- TOMM22: (cell type enhanced, 262.5 nCPM)
- TOMM40: (cell type enhanced, 179.1 nCPM)
- TOR1A: (cell type enhanced, 81.5 nCPM)
- TOR2A: (cell type enhanced, 49.4 nCPM)
- TOR3A: (cell type enhanced, 71.5 nCPM)
- TP53RK: (cell type enhanced, 93.1 nCPM)
- TPI1: (cell type enhanced, 2184.7 nCPM)
- TPM1 (tropomyosin 1): (cell type enhanced, 4740.9 nCPM)
- TPX2 (TPX2 microtubule nucleation factor): (cell type enhanced, 86.7 nCPM)
- TRAF4: (cell type enhanced, 169.6 nCPM)
- TRAIP: (cell type enhanced, 10.7 nCPM)
- TRAPPC1: (cell type enhanced, 321.2 nCPM)
- TRIAP1 (TP53 regulated inhibitor of apoptosis 1): (cell type enhanced, 92.1 nCPM)
- TRIM60 (tripartite motif containing 60): (cell type enhanced, 10.7 nCPM)
- TRIM71: (cell type enhanced, 25.3 nCPM)
- TRIML2: (cell type enhanced, 10.4 nCPM)
- TROAP: (cell type enhanced, 27.3 nCPM)
- TUBA1B: (cell type enhanced, 3078.9 nCPM)
- TUBA1C (tubulin alpha 1c): (cell type enhanced, 1578.0 nCPM)
- TUBB6: (cell type enhanced, 829.5 nCPM)
- TUSC3: (cell type enhanced, 509.2 nCPM)
- TXN2: (cell type enhanced, 341.2 nCPM)
- TYMP: (cell type enhanced, 378.0 nCPM)
- TYMS: (cell type enhanced, 122.0 nCPM)
- UBASH3B: (cell type enhanced, 340.5 nCPM)
- UBE2C: (cell type enhanced, 511.3 nCPM)
- UBE2F: (cell type enhanced, 37.5 nCPM)
- UBE2T: (cell type enhanced, 114.3 nCPM)
- UBL7: (cell type enhanced, 50.1 nCPM)
- UCHL3: (cell type enhanced, 166.2 nCPM)
- UFC1: (cell type enhanced, 513.0 nCPM)
- USB1: (cell type enhanced, 74.2 nCPM)
- USP43: (cell type enhanced, 257.8 nCPM)
- VASP: (cell type enhanced, 691.0 nCPM)
- VGLL1: (group enriched, 628.2 nCPM)
- VGLL3: (cell type enhanced, 490.1 nCPM)
- VPS25: (cell type enhanced, 240.0 nCPM)
- VSIR: (cell type enhanced, 423.5 nCPM)
- WDR18: (cell type enhanced, 206.4 nCPM)
- WEE1: (cell type enhanced, 278.8 nCPM)
- WFS1 (wolframin ER transmembrane glycoprotein): (cell type enhanced, 175.4 nCPM)
- WIPI1: (cell type enhanced, 294.7 nCPM)
- WNT1: (cell type enhanced, 5.4 nCPM)
- WNT10B: (cell type enhanced, 31.3 nCPM)
- WNT7A: (cell type enhanced, 209.5 nCPM)
- XAGE2: (group enriched, 2665.3 nCPM)
- XAGE3 (X antigen family member 3): (group enriched, 1499.5 nCPM)
- XRCC2: (cell type enhanced, 31.9 nCPM)
- YDJC: (cell type enhanced, 83.5 nCPM)
- YIF1A: (cell type enhanced, 345.4 nCPM)
- YIPF2: (cell type enhanced, 168.5 nCPM)
- YIPF3: (cell type enhanced, 289.6 nCPM)
- YKT6: (cell type enhanced, 85.7 nCPM)
- YRDC: (cell type enhanced, 56.2 nCPM)
- ZDHHC12: (cell type enhanced, 286.1 nCPM)
- ZDHHC16: (cell type enhanced, 91.3 nCPM)
- ZFP42: (group enriched, 73.2 nCPM)
- ZNF114: (cell type enhanced, 6.7 nCPM)
- ZNF486: (cell type enhanced, 51.2 nCPM)
- ZNF492 (zinc finger protein 492): (cell type enhanced, 6.9 nCPM)
- ZNF626: (cell type enhanced, 5.6 nCPM)
- ZNF724: (cell type enhanced, 4.9 nCPM)
- ZNF726: (cell type enhanced, 21.3 nCPM)
- ZNF813: (cell type enhanced, 32.3 nCPM)
- ZNF823: (cell type enhanced, 63.2 nCPM)
- ZWINT: (cell type enhanced, 122.6 nCPM)
